Golm1
Mus musculus, miEAA, miRTarBase mature

microRNAs (2):
- mmu-miR-26a-5p
- mmu-miR-758-3p
